ACOT2 (Homo sapiens): relations recorded in curated interaction databases

ACOT2 interacts with AARS2 (BioGRID) [PMID 34079125]; ACAD9 (BioGRID) [PMID 32877691]; ACOT1 (IntAct/BioGRID) [PMID 28514442, 33961781]; AIFM1 (IntAct/BioGRID) [PMID 29568061, 34079125]; ARF6 (BioGRID) [PMID 34079125]; AUH (BioGRID) [PMID 32877691]; AURKAIP1 (IntAct/BioGRID) [PMID 29568061]; BCAR1 (BioGRID) [PMID 33001583]; C1QBP (BioGRID) [PMID 32877691]; C8orf82 (BioGRID) [PMID 32877691]; CCDC90B (BioGRID) [PMID 32877691]; CHCHD1 (BioGRID) [PMID 32877691]; CLPB (BioGRID) [PMID 32877691]; CNP (BioGRID) [PMID 33961781]; COX15 (BioGRID) [PMID 32877691]; COX8A (BioGRID) [PMID 34079125]; CRYZ (BioGRID) [PMID 32877691]; CS (BioGRID) [PMID 32877691, 34079125]; DHX30 (BioGRID) [PMID 32877691]; EPHA4 (IntAct/BioGRID) [PMID 35384245]; EPHA5 (IntAct/BioGRID) [PMID 35384245]; EPHA7 (IntAct/BioGRID) [PMID 35384245]; EPHA8 (IntAct/BioGRID) [PMID 35384245]; EPHB2 (IntAct/BioGRID) [PMID 35384245]; EXD2 (BioGRID) [PMID 32877691].
ACOT2 interacts with FASTKD2 (BioGRID) [PMID 32877691]; FASTKD3 (BioGRID) [PMID 32877691]; FASTKD5 (BioGRID) [PMID 32877691]; FGFR3 (IntAct/BioGRID) [PMID 35384245]; GATD3 (BioGRID) [PMID 32877691]; GFM1 (BioGRID) [PMID 32877691]; GFM2 (BioGRID) [PMID 32877691]; GRSF1 (BioGRID) [PMID 29395067, 32877691]; H2BC10 (IntAct/BioGRID) [PMID 25281560]; H2BC4 (IntAct/BioGRID) [PMID 25281560]; H2BC6 (IntAct/BioGRID) [PMID 25281560]; H2BC7 (IntAct/BioGRID) [PMID 25281560]; H2BC8 (IntAct/BioGRID) [PMID 25281560]; HINT2 (BioGRID) [PMID 32877691]; HSPD1 (IntAct/BioGRID) [PMID 29568061]; HTRA2 (IntAct/BioGRID) [PMID 31617661]; IGF1R (IntAct/BioGRID) [PMID 35384245]; IMMP2L (IntAct/BioGRID) [PMID 31617661]; LDHD (BioGRID) [PMID 33961781]; LONP1 (BioGRID) [PMID 32877691]; LRPPRC (BioGRID) [PMID 32877691]; MCU (BioGRID) [PMID 32877691]; MCUB (BioGRID) [PMID 32877691]; MCUR1 (BioGRID) [PMID 32877691]; MDH2 (BioGRID) [PMID 32877691].
ACOT2 interacts with METTL15 (BioGRID) [PMID 32877691]; METTL17 (BioGRID) [PMID 32877691]; MGST3 (IntAct) [PMID 29568061]; MRM1 (BioGRID) [PMID 29568061]; MRPL11 (BioGRID) [PMID 32877691]; MRPL37 (BioGRID) [PMID 26186194]; MRPL58 (BioGRID) [PMID 32877691]; MRPS12 (BioGRID) [PMID 32877691]; MRPS26 (BioGRID) [PMID 32877691]; MRRF (BioGRID) [PMID 32877691]; MTCH1 (BioGRID) [PMID 32877691]; MTERF3 (BioGRID) [PMID 32877691]; MTFMT (BioGRID) [PMID 32877691]; MTG1 (BioGRID) [PMID 32877691]; MTG2 (BioGRID) [PMID 32877691]; MTIF2 (BioGRID) [PMID 32877691]; MTIF3 (BioGRID) [PMID 32877691]; MTNAP1 (BioGRID) [PMID 32877691]; MTRES1 (BioGRID) [PMID 32877691]; MTRF1 (BioGRID) [PMID 32877691]; MTRF1L (BioGRID) [PMID 32877691]; MTRFR (BioGRID) [PMID 32877691]; NGRN (BioGRID) [PMID 32877691]; NLGN3 (IntAct/BioGRID) [PMID 25464930]; NTRK1 (IntAct/BioGRID) [PMID 35384245].
ACOT2 interacts with NTRK3 (IntAct/BioGRID) [PMID 35384245]; OTC (BioGRID) [PMID 32877691]; PDHA1 (BioGRID) [PMID 34079125]; PDK1 (IntAct/BioGRID) [PMID 29568061]; PEX5 (BioGRID) [PMID 20178365]; PHB2 (BioGRID) [PMID 34079125]; PMPCA (BioGRID) [PMID 32877691]; PMPCB (BioGRID) [PMID 32877691]; RBM23 (BioGRID) [PMID 26186194, 33961781]; RCC1L (BioGRID) [PMID 32877691]; RHOG (BioGRID) [PMID 31871319]; RMND1 (BioGRID) [PMID 32877691]; RPUSD3 (BioGRID) [PMID 32877691]; RPUSD4 (BioGRID) [PMID 32877691]; SCO1 (IntAct/BioGRID) [PMID 29568061]; SFXN1 (IntAct/BioGRID) [PMID 29568061, 34079125]; SLC13A1 (BioGRID) [PMID 18407958]; SLC25A12 (BioGRID) [PMID 32877691]; SLC25A51 (BioGRID) [PMID 32877691]; SLIRP (BioGRID) [PMID 32877691]; SPATA33 (IntAct/BioGRID) [PMID 28514442, 33961781]; SSBP1 (BioGRID) [PMID 32877691]; SURF1 (BioGRID) [PMID 32877691]; TACO1 (BioGRID) [PMID 32877691]; TBRG4 (BioGRID) [PMID 32877691].
ACOT2 interacts with TEFM (BioGRID) [PMID 32877691]; TFAM (IntAct/BioGRID) [PMID 30021884, 32877691]; TIMM29 (BioGRID) [PMID 32877691]; TMEM70 (BioGRID) [PMID 32877691]; TRAP1 (BioGRID) [PMID 34079125]; TRIM67 (BioGRID) [PMID 36215168]; TRMT61B (IntAct/BioGRID) [PMID 29568061]; TRUB2 (BioGRID) [PMID 32877691]; TSFM (BioGRID) [PMID 32877691]; TUFM (BioGRID) [PMID 32877691]; VWA8 (BioGRID) [PMID 32877691]; WDR18 (BioGRID) [PMID 26186194]; ZNF277 (IntAct/BioGRID) [PMID 17353931]; ZNF3 (BioGRID) [PMID 33961781].